Relations of Homo sapiens CFH in curated interaction databases, through Pathway Commons

CFH interacts with ADGRG2 (HPRD) [PMID 15174051]; ADM (HPRD) [PMID 11116141]; ADRA1B (HPRD) [PMID 15174051]; AGA (HPRD) [PMID 15174051]; AGPAT1 (BioGRID) [PMID 33961781]; AHSG (HPRD) [PMID 15174051]; ALB (IntAct/BioGRID/HPRD) [PMID 15174051, 21979047]; ALOX12B (BioGRID) [PMID 34943047]; AMPD3 (HPRD) [PMID 15174051]; ANKRD12 (BioGRID) [PMID 34943047]; AP1M1 (HPRD) [PMID 15174051]; AP4E1 (HPRD) [PMID 15174051]; APOA1 (HPRD) [PMID 15174051]; APOA2 (HPRD) [PMID 15174051]; APOA4 (HPRD) [PMID 15174051]; APOC1 (HPRD) [PMID 15174051]; APOC2 (HPRD) [PMID 15174051]; APOC3 (HPRD) [PMID 15174051]; APOE (IntAct/HPRD) [PMID 15174051, 26468283]; ARHGEF40 (BioGRID) [PMID 34943047]; ARL6IP4 (BioGRID) [PMID 34943047]; ASB1 (BioGRID) [PMID 34943047]; ATAD3A (BioGRID) [PMID 34943047]; ATAD3B (BioGRID) [PMID 34943047]; ATM (HPRD) [PMID 15174051].
CFH interacts with ATRX (IntAct/BioGRID) [PMID 17296936]; BBC3 (HPRD) [PMID 15174051]; BMP1 (BioGRID) [PMID 34943047]; BRAP (BioGRID) [PMID 34943047]; BRCA2 (BioGRID) [PMID 27433848]; BTBD8 (BioGRID) [PMID 34943047]; C1QBP (BioGRID) [PMID 34943047]; C3 (IntAct/DIP/BioGRID/HPRD) [PMID 9291131, 11367533, 17051160, 21317894, 21979047]; C9orf43 (BioGRID) [PMID 34943047]; CABLES1 (HPRD) [PMID 15174051]; CACTIN (BioGRID) [PMID 34943047]; CAMTA1 (HPRD) [PMID 15174051]; CAMTA2 (BioGRID) [PMID 34943047]; CCAR1 (BioGRID) [PMID 34943047]; CCDC136 (BioGRID) [PMID 34943047]; CCR1 (BioGRID) [PMID 33961781]; CDC45 (HPRD) [PMID 15174051]; CDCP1 (HPRD) [PMID 15174051]; CEP44 (HPRD) [PMID 15174051]; CFB (HPRD) [PMID 15174051, 17051160]; CFD (HPRD) [PMID 15174051]; CFHR1 (HPRD) [PMID 8663389]; CFHR3 (IntAct/BioGRID) [PMID 28514442, 33961781]; CFI (IntAct/HPRD) [PMID 9291131, 17399790, 21930971, 21979047, 25305316]; CFP (HPRD) [PMID 17051160].
CFH interacts with CHKB (HPRD) [PMID 15174051]; CLCA2 (HPRD) [PMID 15174051]; CNOT1 (HPRD) [PMID 15174051]; CR1 (HPRD) [PMID 17051160]; CR2 (HPRD) [PMID 17051160]; CRB1 (HPRD) [PMID 15174051]; CREB1 (BioGRID) [PMID 34943047]; CROT (HPRD) [PMID 15174051]; CRP (IntAct/BioGRID/HPRD) [PMID 10490997, 17293598, 17339482, 17399790, 19084272, 19850925 and 3 more]; CST3 (HPRD) [PMID 15174051]; CTSL (HPRD) [PMID 15174051]; DCD (HPRD) [PMID 15174051]; DERL1 (HPRD) [PMID 15174051]; DGKG (HPRD) [PMID 15174051]; DICER1 (HPRD) [PMID 15174051]; DMD (HPRD) [PMID 15174051]; DMP1 (HPRD) [PMID 11825898]; DST (BioGRID) [PMID 34943047]; DYNC1I2 (BioGRID) [PMID 34943047]; DYRK1A (IntAct) [PMID 35914814]; E2F3 (BioGRID) [PMID 34943047]; E2F4 (BioGRID) [PMID 34943047]; EP300 (BioGRID) [PMID 21988832]; EPHA1 (IntAct/BioGRID) [PMID 35384245]; F2 (HPRD) [PMID 15174051].
CFH interacts with F7 (HPRD) [PMID 15174051]; FAM184B (BioGRID) [PMID 34943047]; FARSA (BioGRID) [PMID 34943047]; FARSB (BioGRID) [PMID 34943047]; FGA (HPRD) [PMID 15174051]; FHOD1 (BioGRID) [PMID 34943047]; FN1 (HPRD) [PMID 15174051]; FOXO1 (BioGRID) [PMID 36964488]; G3BP2 (BioGRID) [PMID 34943047]; GABBR1 (HPRD) [PMID 15174051]; GARIN5B (HPRD) [PMID 15174051]; GCN1 (HPRD) [PMID 15174051]; GFAP (HPRD) [PMID 15174051]; GJC2 (HPRD) [PMID 15174051]; GNB4 (BioGRID) [PMID 34943047]; GNG8 (BioGRID) [PMID 33961781]; GOT1 (BioGRID) [PMID 33961781]; GRAP2 (HPRD) [PMID 15174051]; GRB2 (IntAct/BioGRID) [PMID 18230642, 18624398]; GSN (HPRD) [PMID 15174051]; GTF2F1 (BioGRID) [PMID 34943047]; GTF3C1 (BioGRID) [PMID 34943047]; GTF3C5 (BioGRID) [PMID 34943047]; GTF3C6 (BioGRID) [PMID 34943047]; GTPBP2 (BioGRID) [PMID 34943047].
CFH interacts with HDLBP (BioGRID) [PMID 34943047]; HP (HPRD) [PMID 15174051]; HPX (HPRD) [PMID 15174051]; HS2ST1 (BioGRID) [PMID 34943047]; HSD17B12 (BioGRID) [PMID 34943047]; IGDCC4 (HPRD) [PMID 15174051]; IGHG1 (HPRD) [PMID 15174051]; IGKC (HPRD) [PMID 15174051]; INTS1 (BioGRID) [PMID 34943047]; ITCH (BioGRID) [PMID 34943047]; ITGA2 (HPRD) [PMID 15174051]; ITGAM (HPRD) [PMID 9558116]; ITGB5 (HPRD) [PMID 15174051]; ITIH1 (HPRD) [PMID 15174051]; JARID2 (HPRD) [PMID 15174051]; KCNMA1 (HPRD) [PMID 15174051]; KLHL18 (IntAct/BioGRID) [PMID 28514442, 33961781]; KLK10 (BioGRID) [PMID 33961781]; KLK3 (HPRD) [PMID 15174051]; KRT1 (HPRD) [PMID 15174051]; KRT10 (HPRD) [PMID 15174051]; KRT13 (HPRD) [PMID 15174051]; KRT14 (HPRD) [PMID 15174051]; KRT16 (HPRD) [PMID 15174051]; KRT5 (HPRD) [PMID 15174051].
CFH interacts with KRT6A (HPRD) [PMID 15174051]; KRT6B (HPRD) [PMID 15174051]; KRT9 (HPRD) [PMID 15174051]; LAT (HPRD) [PMID 15174051]; LCN1 (BioGRID) [PMID 34943047]; LCOR (IntAct) [PMID 35914814]; LDB3 (HPRD) [PMID 15174051]; LORICRIN (BioGRID) [PMID 34943047]; LRP8 (BioGRID) [PMID 34943047]; LRSAM1 (BioGRID) [PMID 34943047]; LUC7L2 (BioGRID) [PMID 34943047]; LUC7L3 (BioGRID) [PMID 34943047]; MANBA (BioGRID) [PMID 34943047]; MAP1A (BioGRID) [PMID 34943047]; MATN2 (BioGRID) [PMID 33961781]; MBNL1 (BioGRID) [PMID 33961781]; MCM3 (BioGRID) [PMID 34943047]; MCM5 (BioGRID) [PMID 34943047]; METTL15 (BioGRID) [PMID 34943047]; MGA (BioGRID) [PMID 34943047]; MIA2 (HPRD) [PMID 15174051]; MICAL2 (BioGRID) [PMID 34943047]; MMUT (IntAct/BioGRID) [PMID 28514442]; MTCL1 (BioGRID) [PMID 34943047]; MYL4 (HPRD) [PMID 15174051].
CFH interacts with MYO1C (BioGRID) [PMID 34943047]; MYO9A (BioGRID) [PMID 34943047]; NALCN (BioGRID) [PMID 34943047]; NARS2 (BioGRID) [PMID 34943047]; NCKAP5L (BioGRID) [PMID 34943047]; NCOA3 (HPRD) [PMID 15174051]; NLRC4 (HPRD) [PMID 15174051]; NPHS1 (HPRD) [PMID 15174051]; OBSL1 (HPRD) [PMID 15174051]; OR2T6 (HPRD) [PMID 15174051]; OR3A2 (HPRD) [PMID 15174051]; OR8D2 (HPRD) [PMID 15174051]; P3H1 (BioGRID) [PMID 34943047]; PALB2 (HPRD) [PMID 15174051]; PCDH1 (HPRD) [PMID 15174051]; PCED1B (HPRD) [PMID 15174051]; PDE4B (HPRD) [PMID 15174051]; PDIA6 (BioGRID) [PMID 34943047]; PDZRN4 (HPRD) [PMID 15174051]; PEG3 (HPRD) [PMID 15174051]; PF4V1 (HPRD) [PMID 15174051]; PFKP (BioGRID) [PMID 34943047]; PHF11 (BioGRID) [PMID 33961781]; PLA2G4F (HPRD) [PMID 15174051]; PLAG1 (HPRD) [PMID 15174051].
CFH interacts with PLOD2 (BioGRID) [PMID 34943047]; POU6F2 (HPRD) [PMID 15174051]; PPBP (HPRD) [PMID 15174051]; PPP2R5A (BioGRID) [PMID 34943047]; PPP2R5B (BioGRID) [PMID 34943047]; PRDX2 (BioGRID) [PMID 34943047]; PRG4 (HPRD) [PMID 15174051]; PRP4K (BioGRID) [PMID 34943047]; PRSS3 (HPRD) [PMID 15174051]; PSMA3 (BioGRID) [PMID 34943047]; PSMB3 (BioGRID) [PMID 34943047]; PSMB6 (BioGRID) [PMID 34943047]; PSMD13 (BioGRID) [PMID 34943047]; PSME3 (BioGRID) [PMID 34943047]; PTPRG (BioGRID) [PMID 34943047]; PTX3 (IntAct/HPRD) [PMID 19050261, 29374201]; PUF60 (BioGRID) [PMID 34943047]; QPCTL (BioGRID) [PMID 34943047]; QTRT2 (HPRD) [PMID 15174051]; RABGGTB (BioGRID) [PMID 34943047]; RAD17 (BioGRID) [PMID 34943047]; RAI14 (BioGRID) [PMID 34943047]; RANBP2 (HPRD) [PMID 15174051]; RANBP3 (HPRD) [PMID 15174051]; RB1 (BioGRID) [PMID 34943047].
CFH interacts with RESF1 (HPRD) [PMID 15174051]; RHBDD1 (BioGRID) [PMID 33961781]; RLF (HPRD) [PMID 15174051]; RSPH1 (IntAct) [PMID 35914814]; RYR2 (HPRD) [PMID 15174051]; SACS (HPRD) [PMID 15174051]; SARAF (BioGRID) [PMID 33961781]; SCAF1 (HPRD) [PMID 15174051]; SCN5A (HPRD) [PMID 15174051]; SEC61B (HPRD) [PMID 15174051]; SELL (BioGRID/HPRD) [PMID 10377245]; SEMA6C (HPRD) [PMID 15174051]; SEPTIN9 (BioGRID) [PMID 34943047]; SERPING1 (HPRD) [PMID 15174051]; SETX (HPRD) [PMID 15174051]; SGO2 (HPRD) [PMID 15174051]; SH3BP5 (HPRD) [PMID 15174051]; SH3D19 (BioGRID) [PMID 34943047]; SLA2 (HPRD) [PMID 15174051]; SLAIN2 (BioGRID) [PMID 34943047]; SLC1A5 (HPRD) [PMID 15174051]; SLC25A13 (HPRD) [PMID 15174051]; SLC39A7 (BioGRID) [PMID 34943047]; SLC9A8 (HPRD) [PMID 15174051]; SLCO1A2 (BioGRID) [PMID 34943047].
CFH interacts with SMAD3 (BioGRID) [PMID 21988832]; SMC3 (BioGRID) [PMID 34943047]; SORBS3 (HPRD) [PMID 15174051]; SPAST (HPRD) [PMID 15174051]; SPATA31A7 (HPRD) [PMID 15174051]; SPATS2L (BioGRID) [PMID 34943047]; SPTB (BioGRID) [PMID 34943047]; SRP9 (BioGRID) [PMID 34943047]; SSUH2 (BioGRID) [PMID 33961781]; ST13 (HPRD) [PMID 15174051]; ST6GALNAC6 (BioGRID) [PMID 33961781]; STEEP1 (BioGRID) [PMID 34943047]; STX17 (BioGRID) [PMID 33961781]; SYNE1 (BioGRID) [PMID 34943047]; SYNE2 (BioGRID) [PMID 34943047]; TCEANC2 (BioGRID) [PMID 34943047]; TFAP2A (IntAct) [PMID 24835590]; TFAP2C (IntAct) [PMID 24835590]; TFDP1 (BioGRID) [PMID 34943047]; TFDP2 (BioGRID) [PMID 34943047]; TGOLN2 (BioGRID) [PMID 35696571]; THBS1 (HPRD) [PMID 15634279]; THRAP3 (HPRD) [PMID 15174051]; TIAM1 (HPRD) [PMID 15174051]; TJP1 (BioGRID) [PMID 34943047].
CFH interacts with TLN2 (HPRD) [PMID 15174051]; TMEM115 (HPRD) [PMID 15174051]; TMEM33 (BioGRID) [PMID 34943047]; TRAPPC11 (HPRD) [PMID 15174051]; TSC22D1 (HPRD) [PMID 15174051]; TSEN15 (BioGRID) [PMID 34943047]; TSEN2 (BioGRID) [PMID 34943047]; TTN (HPRD) [PMID 15174051]; TTPAL (HPRD) [PMID 15174051]; TTR (HPRD) [PMID 15174051]; UBE2U (BioGRID) [PMID 33961781]; UCN3 (BioGRID) [PMID 34943047]; VDR (IntAct/BioGRID) [PMID 21988832]; VPS16 (IntAct/BioGRID) [PMID 26496610]; VWA8 (BioGRID) [PMID 34943047]; WDR1 (BioGRID) [PMID 34943047]; WRNIP1 (BioGRID) [PMID 34943047]; YTHDC1 (BioGRID) [PMID 21988832]; ZBTB16 (BioGRID) [PMID 21988832]; ZNF232 (HPRD) [PMID 15174051]; ZNF292 (HPRD) [PMID 15174051].